# hereditary folate malabsorption

Organism: Xenopus tropicalis
Source: Alliance of Genome Resources disease annotations
Evidence codes: IEA electronic annotation

A vitamin metabolic disorder characterized by impaired intestinal folate absorption and impaired transport of folate into the central nervous system resulting in megaloblastic anemia, diarrhea, immune deficiency, infections, and neurologic deficits that has material basis in homozygous or compound heterozygous mutation in the SLC46A1 gene on chromosome 17q11.2.

Associated genes (1):
- slc46a1 (solute carrier family 46 (folate transporter), member 1): implicated via orthology, IEA based on SLC46A1 (Hsa)

Identifier: DOID:0111678
Synonyms: congenital defect of folate absorption; congenital folate malabsorption; folic acid transport defect; SLC46A1-RELATED CONDITION
Parent terms: is a vitamin metabolic disorder; is a autosomal recessive disease; is a folic acid deficiency anemia; is a Malabsorption Syndromes
